Phenotype: circumferential actin bundles disorganized
Species: Caenorhabditis elegans
Database: WormBase phenotype annotations
Description: The distribution or presence of actin in circumferential actin bundles (CFB) differs from that observed in control animals. Contraction of CFBs provide the driving force for epidermal elongation.
Identifier: WBPhenotype:0002124
Parent terms: is a actin organization biogenesis phenotype

Genes whose perturbation gives this phenotype (3):
- ulp-2 (Ubiquitin-like protease 2;Ubiquitin-like protease family profile domain-containing protein): (RNAi) WBPaper00048594
- unc-94 (Tropomodulin): (RNAi) WBPaper00041277
- vab-19 (ANK_REP_REGION domain-containing protein): (allele) WBPaper00006290
